# Susceptibility To Viral And Mycobacterial Infection

Organism: Homo sapiens
Source: Harmonizome dataset DisGeNET Gene-Disease Associations
Set type: disease
Association: gene-disease associations curated from genetic association studies
Measurement: genetic association by data aggregation from genome-wide association and other genetic association studies

Genes (11):
- CD36 (CD36 molecule (CD36 blood group))
- IFNA1 (interferon alpha 1)
- IFNA13 (interferon alpha 13)
- IFNG (interferon gamma)
- IFNGR1 (interferon gamma receptor 1)
- IFNGR2 (interferon gamma receptor 2)
- IL12RB1 (interleukin 12 receptor subunit beta 1)
- IRF9 (interferon regulatory factor 9)
- JAK2 (Janus kinase 2)
- STAT1 (signal transducer and activator of transcription 1)
- TNF (tumor necrosis factor)

Link: https://www.disgenet.org/browser/0/1/0/C4755296
